GO term: negative regulation of neurogenesis
Species: Bos taurus
Database: Gene Ontology annotations
Description: Any process that stops, prevents, or reduces the frequency, rate or extent of neurogenesis, the generation of cells within the nervous system.
Identifier: GO:0050768
Synonyms: down regulation of neurogenesis; down-regulation of neurogenesis; downregulation of neurogenesis
Parent terms: is a negative regulation of cell development; is a regulation of neurogenesis; is a negative regulation of nervous system development
Regulates: negatively regulates neurogenesis
Child terms with annotated genes: negative regulation of neuroblast proliferation (1); negative regulation of gliogenesis (8); negative regulation of axonogenesis (11); negative regulation of dendrite morphogenesis (2)
Aspect: biological process
Evidence codes: IEA electronic annotation; ISS sequence or structural similarity

Genes annotated directly (2):
- PAX6 (paired box 6): involved in, ISS
- DYNLT1 (dynein light chain Tctex-type 1): involved in, ISS

Genes annotated directly: involved in, IEA (9):
PRTG, LHX2, SORL1, APPL2, ARHGEF2, IGDCC4, NOTCH1, CCL11, PCM1

Further genes annotated to more specific terms (21):
- CDKL3 (cyclin dependent kinase like 3)
- CNTF (ciliary neurotrophic factor)
- DIP2B (disco interacting protein 2 homolog B)
- EFNB3 (ephrin B3)
- EPHA7 (EPH receptor A7)
- GDI1 (GDP dissociation inhibitor 1)
- GDPD2 (glycerophosphodiester phosphodiesterase domain containing 2)
- GORASP1 (golgi reassembly stacking protein 1)
- HES1 (hes family bHLH transcription factor 1)
- LDLR (low density lipoprotein receptor)
- LRP4 (LDL receptor related protein 4)
- MAP2 (microtubule associated protein 2)
- MT3 (metallothionein 3)
- NOG (noggin)
- NR1D1 (nuclear receptor subfamily 1 group D member 1)
- PTN (pleiotrophin)
- PTPRS (protein tyrosine phosphatase receptor type S)
- RAPGEF2 (Rap guanine nucleotide exchange factor 2)
- RTN4 (reticulon 4)
- SEMA3G (semaphorin 3G)
- TMEM98 (transmembrane protein 98)
